Organism: Bos taurus
Source: Gene Ontology annotations
Aspect: biological process
Evidence codes: IEA electronic annotation

Genes annotated directly (1):
- BAP1 (BRCA1 associated deubiquitinase 1): involved in, IEA

Further genes annotated to more specific terms (2):
IL6, PLEKHO2

GO term: myeloid cell apoptotic process
Any apoptotic process in a myeloid cell, a cell of the monocyte, granulocyte, mast cell, megakaryocyte, or erythroid lineage.
Identifier: GO:0033028
Synonyms: apoptosis of myeloid cells
Parent terms: is a apoptotic process
Child terms with annotated genes: neutrophil apoptotic process (1); macrophage apoptotic process (1)
